ARGFX (arginine-fifty homeobox)
Homo sapiens, ChEA3 tissue library, prostate

Content: genes co-expressed with the factor in samples of this tissue

Co-expressed genes (300):
RP11-439I14.1, RPS15AP24, PHOX2A, RPLP1P13, RPL21P103, RP11-335F8.2, IFITM9P, RP11-259P15.4, TOMM20P4, TM6SF1, RP11-454P7.1, RP11-1018J11.1, RP11-325E14.2, LA16C-360H6.2, RP11-696L21.2, OR4C46, CARD16, RAB11AP1, CETP, PROS2P, AC012065.5, AC111155.1, PSG9, RP11-61K20.1, CLEC14A,
MYL12AP1, WI2-2334D6.1, RP1-101K10.4, TRAV8-5, RBMX2P5, RP11-680H20.1, ST13P19, HNRNPA1P71, FTLP5, AKR1B1P7, AC013470.8, OR1L8, YWHAZP2, LSM3P2, RP11-3D23.1, RP11-307L3.2, RP11-248J23.5, CTD-2302E22.1, FTLP15, RP1-290F12.3, ZNF705B, RP11-793I11.1, PGDP1, AP000281.1, FABP5P10,
RP11-10D7.5, RPS7P13, RPL7AP64, ATP5PBP6, RP3-399J4.2, UBBP5, RPLP0P7, SLC25A6P4, GUSBP8, HMGB1P29, MTND4LP1, RPSAP7, RP11-193E15.4, UBA52P3, BDH2P1, EIF1P3, RP11-3K16.1, CTD-2515H24.1, AC004692.5, PSMC1P9, RP1-228H13.1, RPL11P5, MMRN1, RPL12P39, RPL7P49,
RPL17P2, RPL35P9, ICAM2, CTB-47B8.1, ARPC3P5, RPL7P56, RP13-258O15.1, FDPSP5, HSPA8P20, HNRNPA1P24, RPL17P26, TPT1P2, RPL21P10, RP11-123J14.1, SLC25A6P2, ARF4P1, RP11-606P2.1, CTD-2046J7.1, RPL12P34, RPL27AP8, RP11-114F3.2, HMGB1P26, RP11-438P9.2, RPL7P12, RP11-173E2.1,
RPL21P18, RPL34P27, RPS27AP1, RP11-1099M24.8, RP1-181J22.1, RP11-713H12.1, RPL35AP21, HNRNPA3P7, RP11-316E14.2, DNAJB5P1, CTD-2267D19.4, AC068522.4, ELOCP2, RP11-218F4.2, RPS26P54, CTD-2587H24.1, GAPDHP14, RPL23AP41, SPATA3, CTD-2228K2.2, AC002069.5, RP11-449L13.2, PPIAP15, UBE2D3P1, SLC25A5P2,
RPL21P67, RP11-864G5.1, PRR29, RP11-73B8.1, RP11-166B14.1, RPL31P63, IGSF23, PTP4A2P2, AC002310.17, AMD1P2, RP11-336N8.3, RP11-255I10.1, RP11-328C8.2, FTLP2, ERP29P1, CLEC1A, RPL5P28, HMGB3P5, RP11-407P2.1, RP11-84H6.1, RPL15P21, RPL3P11, ATP5MC2P4, RP11-467I20.3, RP11-941H19.2,
RPL10AP5, AC097711.1, RPL21P111, RPS26P11, RPS26P8, H3C9P, RPL21P11, TCN2, RP11-30K9.1, RPL34P18, GAPDHP31, TUBBP9, RPL21P65, RP11-713C19.2, HMGB1P13, RP11-157F20.1, BTF3P13, HTR1B, ZNF705G, RP11-346C16.4, MMP1, RPL7P24, RPL5P6, EIF3LP1, BCLAF1P2,
EIF4A1P9, RPL3P10, RPL12P8, RPL9P2, NPM1P32, RP4-792G4.3, RPL7P59, RPL21P127, HNRNPA1P23, RPL5P25, ZNF705D, RP11-179H18.5, EFEMP1, RP11-715J22.1, RPL13AP23, EIF4A2P4, RPL23AP75, RPL15P2, NDUFB4P12, AP000797.1, RPL21P132, RP11-324H7.1, GS1-21A4.2, RP3-375P9.2, RP1-249H1.3,
ADGRF5P2, RPL31P35, HNRNPCP6, BTF3P10, RP11-686D22.7, RPL3P5, RP1-292B18.1, GAPDHP76, GS1-44D20.1, AC073072.7, RP11-734J24.1, RPL17P43, RPL36AP40, ECSCR, AP000357.4, CCL15-CCL14, RP11-129B9.1, NPM1P19, RPL17P33, EEF1B2P1, RP1-127B20.4, GAPDHP70, EIF3LP2, RPS15AP38, RP11-435F17.1,
SETP4, RPL7P38, HNRNPA1P55, RPL5P35, AC008694.2, RPS4XP20, RPL36AP21, DNAJA1P2, RPL21P120, ANXA2P2, GAPDHP28, GPATCH11P1, RPL21P39, RPL19P21, RP11-392P7.1, RPL21P2, RP11-9D8.1, RPL35P1, RPL12P41, RPL12P35, RPL5P32, HMGB1P4, LRRC43, RP11-123M21.2, RP11-718B12.5,
AC013429.5, RGS4, RPL7P13, RP11-761B3.1, IGKV1OR-2, AC098824.6, ERVFRD-1, RPL21P4, NPM1P31, RPS3AP49, RPL35P4, RPL14P3, LRRC17, CCDC197, RP11-104G3.7, RP11-209A2.1, RP11-745A24.2, RPS3P6, RP11-83J16.3, AC079834.1, ATP5F1AP3, RPL5P22, HNRNPA1P56, PTGES3P3, RP1-159M24.1,
RPL9P18, SUMO2P6, RPS4XP3, RP11-154D6.2, NOP56P1, AC006386.1, AC012005.1, RP5-1009N12.1, RPS19P3, RP11-179A10.2, CTD-2161E19.1, SDHCP4, RPL7P33, RP11-575G13.2, RPL7P44, AC010677.5, ACVRL1, MYCT1, RPL9P3, RPSAP63, RP11-219G10.1, RP11-564A8.4, RPEL1, GAPDHP66, RPS10P16
